Disease: Potassium aggravated myotonia
Species: Homo sapiens
Database: DisGeNET, all sources
UMLS: C2931826
Class: Disease or Syndrome

Score 0.3 or more (1):
- SCN4A (sodium voltage-gated channel alpha subunit 4)

Score below 0.1, mostly text-mined (26):
- SLC34A2 (solute carrier family 34 member 2)
- CLCN1 (chloride voltage-gated channel 1)
- PIK3CA (phosphatidylinositol-4,5-bisphosphate 3-kinase catalytic subunit alpha)
- PIK3CB (phosphatidylinositol-4,5-bisphosphate 3-kinase catalytic subunit beta)
- PIK3CD (phosphatidylinositol-4,5-bisphosphate 3-kinase catalytic subunit delta)
- PIK3CG (phosphatidylinositol-4,5-bisphosphate 3-kinase catalytic subunit gamma)
- ASS1 (argininosuccinate synthase 1)
- CTNNB1 (catenin beta 1)
- CYP51A1 (cytochrome P450 family 51 subfamily A member 1)
- CCR10 (C-C motif chemokine receptor 10)
- GRM5 (glutamate metabotropic receptor 5)
- IFNG (interferon gamma)
- IRF1 (interferon regulatory factor 1)
- KIT (KIT proto-oncogene, receptor tyrosine kinase)
- PAM (peptidylglycine alpha-amidating monooxygenase)
- CXCR4 (C-X-C motif chemokine receptor 4)
- FGF23 (fibroblast growth factor 23)
- IL18R1 (interleukin 18 receptor 1)
- GAL3ST1 (galactose-3-O-sulfotransferase 1)
- EBI3 (Epstein-Barr virus induced 3)
- SLC35A1 (solute carrier family 35 member A1)
- PDP1 (pyruvate dehydrogenase phosphatase catalytic subunit 1)
- CASZ1 (castor zinc finger 1)
- CRTAM (cytotoxic and regulatory T cell molecule)
- CST12P (cystatin 12, pseudogene)
- LOC110806263
